# GO2000117 negative regulation of cysteine type endopeptidase activity

Organism: Homo sapiens
Source: miEAA, miRWalk GO mature

microRNAs (5):
- hsa-miR-124-3p
- hsa-miR-26b-5p
- hsa-miR-335-5p
- hsa-miR-93-5p
- hsa-miR-98-5p
